Organism: Homo sapiens
Source: ChEA3 tissue library, skin
Content: genes co-expressed with the factor in samples of this tissue

Co-expressed genes (300):
SPANXA1, SPANXA2, RP11-564P9.1, CTB-60B18.6, CGB2, NETO1, RP11-529P9.1, FZD8, PRDM8, RP11-496I2.5, HOXB2, HAS2, RP11-752P2.2, STEAP3, HMGA1P1, CTB-60B18.15, AC009238.8, NUDC, CGB8, TCP11, RP13-16H11.9, MYO7B, MARCHF4, HOXB5, DRP2,
PKM, CGB3, HOXC8, SLCO1B3, NTSR1, SF3B4, ELK3, PPM1AP1, HOXB6, CTB-60B18.17, MAGEA1, TMEM158, CSAG4, VIM, KRTAP4-16, TGFB1, KLF16, KRTAP2-3, TGFBI, RAB35, HOXD4, TMPRSS15, MSN, NKX6-1, RRS1,
PPP1R18, AL008723.1, HNRNPLP1, LA16C-60H5.7, SEMA7A, PSMD2, CACNA2D4, TMEM200A, ARHGEF2, FLNC, CTB-60B18.10, HOXB8, OR2L13, RIC8A, TWF2, MXRA7, TOR1B, DDN, SERPINE1, LTBP2, RP11-388K12.3, FGFRL1, RP11-159J3.1, IKBIP, MBOAT7,
CTD-2576F9.1, LASP1, DRAP1, ARHGDIA, CSAG3, BOP1, ITGA5, HCN2, APCDD1L, CTPS1, RP11-805F19.4, HOXB7, HOXC6, CGB5, CBX1P4, PSME3, MAP2K3, GABRB1, FOSL1, TSLIG3A, GS1-44D20.1, CANT1, FBXL21P, YKT6, INSYN2B,
ADAM19, PEA15, AP2M1, MAGEB2, IQCJ-SCHIP1, HMGA1P7, FN1, ADAMTSL1, TUBB6, UAP1, RAB11FIP5, IGKV1OR-2, KCNMA1, POFUT1, RTL9, RP11-1166P10.1, GALNT10, PFKP, SCAF1, QRFP, AC004231.7, BCAR3, TNFRSF12A, CAVIN1, IRAK1,
LOXL2, AP2S1, HSF1, SCRN1, GNA11, ALYREF, RP11-544O24.2, RBM42, LOX, RP11-60C6.5, SEC61A1, MC4R, TSSK5P, SLC39A7, MAP7D1, PLIN3, PLOD1, PRPS1, SF3A2, DAPK3, GNAI2, SLC52A2, SYDE1, SERPINH1, ACTN1,
SH3BP5L, RP11-424C20.2, HM13, KCNG1, CFL1, RELA, HMGA1, GALR2, FKBP10, MAPKAP1, SRSF9, FAM50A, CKAP4, SYT9, ERGIC1, NRP1, CTD-2587H24.4, DUXAP8, LRRC59, ENC1, SPEG, NCOR2, DAP, KRT8P12, EHD1,
SZRD1, PACS1, DKK3, RSU1P1, CD151, CCDC86, AMPD2, ABHD16B, EIF3C, GLIPR1, HMGN2P3, PDAP1, LMF2, RP11-831H9.11, ZYX, PAPPA2, RP11-326A19.5, HOXB4, PFN1, LDHA, OR2M1P, CAPNS1, CDC42EP1, KCTD5, LMNB2,
RAB5C, UBE2M, GDNF, AC006486.9, NKX3-2, SART1, RTL8C, HOXC5, CAPN2, GTF2F1, LRFN3, EIF5A, DPY19L1, NCLN, LY6K, ANTXR2, POFUT2, C11orf68, NTM, CCDC85B, ATAD3A, TPM4, VASP, CORO1C, BAX,
TRAM2, RCN1, HGS, COTL1, FSCN2, RHOQP1, PPP6R1, LRFN4, WNT5B, MYDGF, CREB3L1, SURF4, PDLIM7, WDR46, AC009336.19, RCN1P2, STX5, TBC1D10B, PCBP4, AATF, CSRP1, RP11-989E6.13, MAPKAPK2, CLIC1, RUSC2,
QSOX1, CTC-273B12.7, CTB-50L17.10, HOXB3, U2AF2, ITGA11, TCF19, HTRA1, DOHH, PRPF19, MICAL2, EMC8, TBKBP1, CCDC124, SMCP, AC009237.17, AC009238.7, RP11-80H5.5, PPIAL4C, AFAP1, CALM3, MGAT4B, BCAR1, UBE2Z, SLC25A22,
DOK1, LYPD8, FXR2, STC2, ANXA6, COL5A1, GDI1, HS3ST3A1, AKT1S1, PYCR1, CTB-52I2.4, WIZ, PES1, SPHK1, QSOX2, AC006449.1, AC006449.2, PPP1R9B, RP11-73M18.2, CTDNEP1, POLDIP2, NCDN, FXYD5, SLC1A5, RRBP1

Transcription factor: FOXD1 (forkhead box D1)
